abnormal immune system organ morphology
Mus musculus, Mouse Genome Informatics, Mammalian Phenotype annotations of single-gene genotypes

any structural anomaly of lymphoid organs

Identifier: MP:0002722
Synonyms: abnormal lymph organ morphology; immune system: organ abnormalities
Parent terms: is a abnormal immune system morphology
Child terms with annotated genes: abnormal spleen morphology (1526); abnormal thymus morphology (736); abnormal lymph organ size (1691); abnormal lymph node morphology (661); abnormal mucosa-associated lymphoid tissue morphology (90); abnormal bronchus-associated lymphoid tissue morphology (1); abnormal lymph organ development (19)
Further genes annotated only to more specific terms: 2058

Genes whose perturbation gives this phenotype (64):
- Abl1 (Abl proto-oncogene 1, non-receptor tyrosine kinase): Abl1<m1>/Abl1<m1> PMID:2065353
- Aff1 (AF4/FMR2 family, member 1): Aff1<tm1Cim>/Aff1<tm1Cim> PMID:10887138
- Arid5b (AT-rich interaction domain 5B): Arid5b<tm1Pjh>/Arid5b<tm1Pjh> PMID:11483573
- Arl6ip5 (ADP-ribosylation factor-like 6 interacting protein 5): Arl6ip5<tm1.2Jwzh>/Arl6ip5<tm1.2Jwzh> PMID:22461904
- Asxl1 (ASXL transcriptional regulator 1): Asxl1<tm1Bc>/Asxl1<tm1Bc> PMID:19861679
- Atm (ataxia telangiectasia mutated): Atm<tm1Mfl>/Atm<tm1Mfl> PMID:11389091
- Bcl2 (B cell leukemia/lymphoma 2): Bcl2<tm1Sjk>/Bcl2<tm1Sjk> PMID:8402909
- Bcl6 (B cell leukemia/lymphoma 6): Bcl6<tm1.1Meln>/Bcl6<tm1.1Meln> PMID:23455674
- Ccl21a (C-C motif chemokine ligand 21 (serine)): plt/plt PMID:9022021
- Cd200 (CD200 molecule): Cd200<tm1Jods>/Cd200<tm1Jods> PMID:11099416
- Cd4 (CD4 antigen): Cd4<del>/Cd4<del> PMID:9521047
- Cd40lg (CD40 ligand): Cd40lg<tm1Imx>/Y PMID:7964465
- Ctsl (cathepsin L): Ctsl<nkt>/Ctsl<nkt> PMID:10199917; Ctsl<nkt>/Ctsl<nkt> PMID:12163394
- Cxcr4 (C-X-C motif chemokine receptor 4): Cxcr4<tm1.1Bala>/Cxcr4<+> PMID:22438253
- Dkc1 (dyskeratosis congenita 1, dyskerin): Dkc1<tm1Ppp>/Dkc1<+> PMID:12522253
- Fas (Fas cell surface death receptor): Fas<lpr>/Fas<lpr>
- Flt3l (FMS-like tyrosine kinase 3 ligand): Flt3l<tm1Imx>/Flt3l<tm1Imx> PMID:10828034
- Foxn1 (forkhead box N1): Foxn1<nu-str>/Foxn1<nu-str>
- Foxo3 (forkhead box O3): Foxo3<Gt(XAO26)Byg>/Foxo3<Gt(XAO26)Byg> PMID:15308101
- Foxp3 (forkhead box P3): Foxp3<tm3Tch>/Y PMID:17273171
- Gata3 (GATA binding protein 3): Gata3<tm1Jeng>/Gata3<tm1Jeng> PMID:10835639
- Gpr132 (G protein-coupled receptor 132): Gpr132<tm1Witt>/Gpr132<tm1Witt> PMID:11371358
- H2-Ab1 (histocompatibility 2, class II antigen A, beta 1): H2-Ab1<b-tm1Doi>/H2-Ab1<b-tm1Doi> PMID:1909605
- Ikzf1 (IKAROS family zinc finger 1): Ikzf1<tm1Kge>/Ikzf1<tm1Kge> PMID:7923373
- Il1rn (interleukin 1 receptor antagonist): Il1rn<tm1Sush>/Il1rn<tm1Sush> PMID:15749858
- Il2rb (interleukin 2 receptor, beta chain): Il2rb<tm1Mak>/Il2rb<tm1Mak> PMID:12196288
- Il2rg (interleukin 2 receptor, gamma chain): Il2rg<tm1Sug>/Y PMID:8562967; Il2rg<tm1Wjl>/Y PMID:15263024
- Jak3 (Janus kinase 3): Jak3<X887Y>/Jak3<X887Y> PMID:16878135
- Klf13 (Kruppel-like transcription factor 13): Klf13<tm1Kren>/Klf13<tm1Kren> PMID:17442931
- Lat (linker for activation of T cells): Lat<tm1.1Mal>/Lat<tm1.1Mal> PMID:12065839; Lat<tm2.1Mal>/Lat<tm2.1Mal> PMID:12970761
- Lig4 (ligase IV, DNA, ATP-dependent): Lig4<tm2.1Fwa>/Lig4<tm2.1Fwa> PMID:20133615
- Lta (lymphotoxin A): Lta<tm1Jods>/Lta<tm1Jods> PMID:9565643; Lta<hlb382>/Lta<hlb382> PMID:18384745
- Ltbr (lymphotoxin B receptor): Ltbr<tm1Kpf>/Ltbr<tm1Kpf> PMID:9697836
- Mecom (MDS1 and EVI1 complex locus): Mecom<tm2.2Aspe>/Mecom<tm2.2Aspe> PMID:24586749
- Nckap1l (NCK associated protein 1 like): Nckap1l<m1Iri>/Nckap1l<m1Iri> PMID:19015308
- Nfatc2 (nuclear factor of activated T cells, cytoplasmic, calcineurin dependent 2): Nfatc2<tm1Srf>/Nfatc2<tm1Srf> PMID:9442388
- Nfkbiz (nuclear factor of kappa light polypeptide gene enhancer in B cells inhibitor, zeta): Nfkbiz<tm1Aki>/Nfkbiz<tm1Aki> PMID:23453632
- Nlk (nemo like kinase): Nlk<tm1Tbo>/Nlk<tm1Tbo> PMID:11745377
- Npy1r (neuropeptide Y receptor Y1): Npy1r<tm1.1Wpg>/Npy1r<tm1.1Wpg> PMID:16330815
- Pdgfra (platelet derived growth factor receptor, alpha polypeptide): Pdgfra<tm12.1Sor>/Pdgfra<+> PMID:19217431
- Ptprc (protein tyrosine phosphatase receptor type C): Ptprc<tm1Weis>/Ptprc<tm1Weis> PMID:11163182
- Pttg1 (pituitary tumor-transforming gene 1): Pttg1<tm1Sme>/Pttg1<tm1Sme> PMID:11682618
- Rad50 (RAD50 double strand break repair protein): Rad50<tm2Jpt>/Rad50<tm2Jpt> PMID:12208847
- Rag2 (recombination activating gene 2): Rag2<tm1Avla>/Rag2<tm1Avla> PMID:17476358
- Rasgrp1 (RAS guanyl releasing protein 1): Rasgrp1<tm1.1Wz>/Rasgrp1<tm1.1Wz> PMID:22719950
- Relb (Relb proto-oncogene, NFKB subunit): Relb<tm1Brv>/Relb<tm1Brv> PMID:7834753
- Rhoh (ras homolog family member H): Rhoh<tm1Brak>/Rhoh<tm1Brak> PMID:17119112
- Ripk1 (receptor (TNFRSF)-interacting serine-threonine kinase 1): Ripk1<tm1Led>/Ripk1<tm1Led> PMID:9529147
- Rora (RAR-related orphan receptor alpha): Rora<sg>/Rora<sg> PMID:1565842
- Sash3 (SAM and SH3 domain containing 3): Sash3<tm1Hlz>/Sash3<tm1Hlz> PMID:16227612
- Sgpl1 (sphingosine phosphate lyase 1): Sgpl1<tm1(SGPL1)Lex>/Sgpl1<tm1(SGPL1)Lex> PMID:19119317; Sgpl1<Gt(OST58278)Lex>/Sgpl1<tm1(SGPL1)Lex> PMID:19119317
- Sh3bp2 (SH3-domain binding protein 2): Sh3bp2<tm1Bjro>/Sh3bp2<tm1Bjro> PMID:17218256
- Sharpin (SHANK-associated RH domain interacting protein): Sharpin<cpdm>/Sharpin<cpdm> PMID:8362989; Sharpin<cpdm-Dem>/Sharpin<cpdm-Dem> PMID:17538631
- Skil (SKI-like proto-oncogene): Skil<tm1Spw>/Skil<tm1Spw> PMID:12861029
- Slc4a1 (solute carrier family 4 (anion exchanger), member 1): Slc4a1<tm1Ahc>/Slc4a1<tm1Ahc> PMID:8841202
- Stk4 (serine/threonine kinase 4): Stk4<tm1.1Kina>/Stk4<tm1.1Kina> PMID:19339990
- Tbxa2r (thromboxane A2 receptor): Tbxa2r<tm1Sna>/Tbxa2r<tm1Sna> PMID:12778172
- Tcra (T cell receptor alpha chain): Tcra<tm1Mjo>/Tcra<tm1Mjo> PMID:1604321
- Tcrg (T cell receptor gamma chain): Tcrg<tm1Scar>/Tcrg<tm1Scar> PMID:16034115
- Tdp2 (tyrosyl-DNA phosphodiesterase 2): Tdp2<tm1.1Huy>/Tdp2<tm1.1Huy> PMID:23505375
- Tnfsf12 (tumor necrosis factor (ligand) superfamily, member 12): Tnfsf12<tm1Ash>/Tnfsf12<tm1Ash> PMID:16325585
- Tpp2 (tripeptidyl peptidase II): Tpp2<tm1.1Gnie>/Tpp2<tm1.1Gnie> PMID:18362329
- Trex1 (three prime repair exonuclease 1): Trex1<tm1.1Fwpe>/Trex1<tm1.1Fwpe> PMID:25848017
- Xrcc6 (X-ray repair cross complementing 6): Xrcc6<tm1Gcl>/Xrcc6<tm1Gcl> PMID:9294146
